Disease: Gliosarcoma
Species: Homo sapiens
Database: Comparative Toxicogenomics Database
Identifier: MESH:D018316

Therapeutic target genes (3):
- CYP2B6 (cytochrome P450 family 2 subfamily B member 6): PMID 11389073, 9766669
- CYP2C18 (cytochrome P450 family 2 subfamily C member 18): PMID 9766669
- POR (cytochrome p450 oxidoreductase): PMID 9766669

Marker or mechanism genes (1):
- VEGFA (vascular endothelial growth factor A): PMID 16533777
